Curated Gene Ontology annotations of one organism
Evidence codes: IDA direct assay; IMP mutant phenotype; ISS sequence or structural similarity

plasma membrane (cellular component, GO:0005886)
- pglB (Undecaprenyl-diphosphooligosaccharide--protein glycotransferase): located in, ISS
- corA (Magnesium transport protein CorA): located in, ISS

glycosyltransferase activity (molecular function, GO:0016757)
- pglB: enables, IMP PMID:15660156

protein N-linked glycosylation (biological process, GO:0006487)
- pglB: involved in, IMP PMID:15660156

response to heat (biological process, GO:0009408)
- dnaK (Chaperone protein DnaK): involved in, IDA PMID:10024560

Organism: Campylobacter jejuni RM1221
